microRNA set: elastin biosynthetic process (GO:0051542)
Species: Mus musculus
Database: miEAA, GO Annotations indirect mature

microRNAs (9):
mmu-miR-466b-3p, mmu-miR-466o-3p, mmu-miR-15a-5p, mmu-miR-1b-5p, mmu-miR-466c-3p, mmu-miR-466m-3p, mmu-miR-124-3p, mmu-miR-466f-3p, mmu-miR-466p-3p
